Set: SKLU1 LUNG
Species: Homo sapiens
Database: Enrichr library Cancer Cell Line Encyclopedia
Set type: genes highly expressed in a cancer cell line relative to other lines
Resource: https://portals.broadinstitute.org/ccle/home

Genes (58):
ADRA2B, AKAP3, AZIN2, C1QTNF2, CCDC85B, CCN4, CDK15, CIRBP-AS1, CMTR1, CR1L, CSF1, FAM225A, FLJ40852, FMNL3, GBP1P1, GBP5, GPR135, GPR68, GSC, HELQ, HHIPL2, HM13, ITGA10, KCNIP3, KDM4D,
LINC01465, LOC100289187, LOC100292680, LOC100506462, LOC100506827, LOC100507390, LOC100507563, LOC100507568, LOC285577, LOC440028, LOC641365, MBL1P, MBLAC1, MC2R, MDGA1, MOK, MRPS10, OLFML2B, PCDHB6, PML, PRDM5, PRKAG3, PRR7, RBM12B-AS1, REG1CP,
RRP36, SLC15A3, SNHG11, STRA6, TGM2, TREML3P, TRIM55, WNT5B
